Pathway: 3-Hydroxyisobutyric Aciduria
Species: Homo sapiens
Database: PathWhiz, Enrichment Map gene sets
Identifier: PW000498

Genes (28):
- BCKDHA (branched chain keto acid dehydrogenase E1 subunit alpha)
- ALDH6A1 (aldehyde dehydrogenase 6 family member A1)
- OXCT1 (3-oxoacid CoA-transferase 1)
- HSD17B10 (hydroxysteroid 17-beta dehydrogenase 10)
- AUH (AU RNA binding methylglutaconyl-CoA hydratase)
- ACAD8 (acyl-CoA dehydrogenase family member 8)
- ACAT1 (acetyl-CoA acetyltransferase 1)
- PCCA (propionyl-CoA carboxylase subunit alpha)
- ACADM (acyl-CoA dehydrogenase medium chain)
- BCKDHB (branched chain keto acid dehydrogenase E1 subunit beta)
- HMGCL (3-hydroxy-3-methylglutaryl-CoA lyase)
- HIBCH (3-hydroxyisobutyryl-CoA hydrolase)
- MCCC2 (methylcrotonyl-CoA carboxylase subunit 2)
- ECHS1 (enoyl-CoA hydratase, short chain 1)
- ABAT (4-aminobutyrate aminotransferase)
- ACADS (acyl-CoA dehydrogenase short chain)
- ACAA2 (acetyl-CoA acyltransferase 2)
- HIBADH (3-hydroxyisobutyrate dehydrogenase)
- AOX1 (aldehyde oxidase 1)
- ACADSB (acyl-CoA dehydrogenase short/branched chain)
- BCAT1 (branched chain amino acid transaminase 1)
- ALDH2 (aldehyde dehydrogenase 2 family member)
- PCCB (propionyl-CoA carboxylase subunit beta)
- DLD (dihydrolipoamide dehydrogenase)
- IVD (isovaleryl-CoA dehydrogenase)
- HMGCS2 (3-hydroxy-3-methylglutaryl-CoA synthase 2)
- MCCC1 (methylcrotonyl-CoA carboxylase subunit 1)
- DBT (dihydrolipoamide branched chain transacylase E2)
